# potassium ion transmembrane transport

Organism: Candida albicans SC5314
Source: Gene Ontology annotations
Aspect: biological process
Evidence codes: IBA biological aspect of ancestor; IEA electronic annotation; IMP mutant phenotype

A process in which a potassium ion is transported from one side of a membrane to the other.

Genes annotated directly (5):
- CAALFM_C306710WA (uncharacterized protein): involved in, IBA
- HAK1 (Hak1p): acts upstream of or within, IMP PMID:34066565; IEA
- NHX1 (bifunctional K:H/Na:H antiporter): involved in, IBA
- TOK1 (Tok1p): acts upstream of or within, IEA | involved in, IBA
- TRK1 (Trk1p): acts upstream of or within, IEA

Further genes annotated to more specific terms (1):
ENA2

Identifier: GO:0071805
Synonyms: potassium ion membrane transport
Parent terms: is a potassium ion transport; is a monoatomic cation transmembrane transport
Child terms with annotated genes: potassium ion export across plasma membrane (1); potassium ion import across plasma membrane (1)
